# GO0006809 nitric oxide biosynthetic process

Organism: Mus musculus
Source: miEAA, miRWalk GO mature

microRNAs (8):
- mmu-miR-146a-5p
- mmu-miR-17-5p
- mmu-miR-190a-5p
- mmu-miR-324-3p
- mmu-miR-340-5p
- mmu-miR-758-3p
- mmu-miR-7b-5p
- mmu-miR-9-5p
